DiMNF
Homo sapiens, Probes & Drugs

Targets (4):
- AHR (aryl hydrocarbon receptor): biochemical pActivity 7.68
- ABCB1 (ATP binding cassette subfamily B member 1): cellular pActivity 5.4
- ABCG2 (ATP binding cassette subfamily G member 2 (JR blood group)): cellular pActivity 5.93
- ABCC1 (ATP binding cassette subfamily C member 1 (ABCC1 blood group)): cellular pActivity 5.75
